Organism: Mus musculus
Source: Gene Ontology annotations
Aspect: molecular function
Evidence codes: IBA biological aspect of ancestor; IDA direct assay; IEA electronic annotation; IMP mutant phenotype; ISO sequence orthology; ISS sequence or structural similarity

Genes annotated directly (15):
- AU018091 (expressed sequence AU018091): enables, IEA
- Slc22a2 (solute carrier family 22 (organic cation transporter), member 2): enables, IEA; ISO
- Slc25a15 (solute carrier family 25 (mitochondrial carrier ornithine transporter), member 15): enables, ISS; IEA; ISO
- Slc25a2 (solute carrier family 25 (mitochondrial carrier, ornithine transporter) member 2): enables, ISO
- Slc38a4 (solute carrier family 38, member 4): enables, IDA PMID:23451088
- Slc38a9 (solute carrier family 38, member 9): enables, ISS; IEA; ISO
- Slc47a1 (solute carrier family 47, member 1): enables, IEA; ISO
- Slc47a2 (solute carrier family 47, member 2): enables, ISO
- Slc66a1 (solute carrier family 66 member 1): enables, ISS; IBA; IEA; ISO
- Slc7a1 (solute carrier family 7 (cationic amino acid transporter, y+ system), member 1): enables, IDA PMID:1652100; IDA PMID:1908564; IDA PMID:8195186; IDA PMID:8385111; 4 more
- Slc7a2 (solute carrier family 7 (cationic amino acid transporter, y+ system), member 2): enables, IMP (occurs in macrophage) PMID:11278602; IMP (occurs in astrocyte) PMID:12675924; IDA PMID:9174363; IBA; 2 more
- Slc7a3 (solute carrier family 7 (cationic amino acid transporter, y+ system), member 3): enables, IDA PMID:9334265; ISO; IEA
- Slc7a6 (solute carrier family 7 (cationic amino acid transporter, y+ system), member 6): enables, ISS; IBA; IEA; ISO
- Slc7a7 (solute carrier family 7 (cationic amino acid transporter, y+ system), member 7): enables, ISS
- Tmem44 (transmembrane protein 44): enables, IBA

Further genes annotated to more specific terms (2):
- Slc25a29 (solute carrier family 25 (mitochondrial carrier, palmitoylcarnitine transporter), member 29)
- Slc7a9 (solute carrier family 7 (cationic amino acid transporter, y+ system), member 9)

GO term: L-arginine transmembrane transporter activity
Enables the transfer of L-arginine from one side of a membrane to the other.
Identifier: GO:0061459
Synonyms: arginine transmembrane transporter activity; L-arginine transporter activity
Parent terms: is a basic amino acid transmembrane transporter activity; is a L-amino acid transmembrane transporter activity
Child terms with annotated genes: high-affinity L-arginine transmembrane transporter activity (2); low-affinity L-arginine transmembrane transporter activity (1); L-lysine:L-arginine antiporter activity (3)
